Organism: Mus musculus
Source: miEAA, miRWalk GO mature

microRNAs (5):
- mmu-miR-15a-5p
- mmu-miR-17-5p
- mmu-miR-221-3p
- mmu-miR-26a-5p
- mmu-miR-362-5p

microRNA set: GO0043653 mitochondrial fragmentation involved in apoptotic process
